Organism: Danio rerio
Source: Alliance of Genome Resources disease annotations
Evidence codes: IEA electronic annotation

Associated genes (1):
- il6st (interleukin 6 cytokine family signal transduce): implicated via orthology, IEA based on IL6ST (Hsa)

Disease: immunodeficiency 94
A primary immunodeficiency disease that is characterized by lymphadenopathy, autoinflammation, immunodeficiency with hypogammaglobulinemia, and dysmorphic facial features and that has material basis in heterozygous gain-of-function mutation in the IL6ST gene on chromosome 5q11.
Identifier: DOID:0061064
Synonyms: IMD94; immunodeficiency 94 with autoinflammation and dysmorphic facies
Parent terms: is a autosomal dominant disease; is a Facies; is a Lymphadenopathy; is a Hereditary Autoinflammatory Diseases
